megaloblastic anemia
Xenopus tropicalis, Alliance of Genome Resources disease annotations

A macrocytic anemia that is characterized by inhibition of DNA synthesis during red blood cell production.

Identifier: DOID:13382
Synonyms: megaloblastic anaemia; megaloblastic anemias; recessive hereditary megaloblastic anaemia 1
Parent terms: is a macrocytic anemia
Child terms with annotated genes: combined immunodeficiency and megaloblastic anemia with or without hyperhomocysteinemia (1); thiamine-responsive megaloblastic anemia syndrome (5); pernicious anemia (1); Homocystinuria-Megaloblastic Anemia (1)
Evidence codes: IEA electronic annotation

Associated genes (5):
- tcn2 (transcobalamin 2): implicated via orthology, IEA based on TCN2 (Hsa)
- slc19a2 (solute carrier family 19 member 2): implicated via orthology, IEA based on SLC19A2 (Hsa)
- slc19a1 (solute carrier family 19 (folate transporter), member 1): implicated via orthology, IEA based on SLC19A1 (Hsa)
- dhfr (dihydrofolate reductase): implicated via orthology, IEA based on DHFR (Hsa)
- amn (amnion associated transmembrane protein): implicated via orthology, IEA based on AMN (Hsa)

Further genes annotated to more specific terms (6):
- cblif (cobalamin binding intrinsic factor)
- LOC100489252 (thiamine transporter 2)
- mthfd1 (methylenetetrahydrofolate dehydrogenase (NADP+ dependent) 1, methenyltetrahydrofolate cyclohydrolase, formyltetrahydrofolate synthetase)
- mtrr (5-methyltetrahydrofolate-homocysteine methyltransferase reductase)
- slc19a3.3 (solute carrier family 19, member 3 gene 3)
- slc19a3.4 (solute carrier family 19 member 3 gene 4)
